Organism: Bos taurus
Source: Gene Ontology annotations
Aspect: biological process
Evidence codes: IEA electronic annotation; ISS sequence or structural similarity

Genes annotated directly (2):
- SLC1A1 (solute carrier family 1 member 1): involved in, IEA
- PRKCG (protein kinase C gamma): involved in, ISS

Further genes annotated to more specific terms (2):
OPRM1, PPP1R9B

GO term: response to morphine
Any process that results in a change in state or activity of a cell or an organism (in terms of movement, secretion, enzyme production, gene expression, etc.) as a result of a morphine stimulus. Morphine is an opioid alkaloid, isolated from opium, with a complex ring structure.
Identifier: GO:0043278
Parent terms: is a response to isoquinoline alkaloid
Child terms with annotated genes: cellular response to morphine (2)
